GO term: lysosome organization
Species: Candidozyma auris
Database: Gene Ontology annotations
Description: A process that is carried out at the cellular level which results in the assembly, arrangement of constituent parts, or disassembly of a lysosome. A lysosome is a cytoplasmic, membrane-bounded organelle that is found in most animal cells and that contains a variety of hydrolases.
Identifier: GO:0007040
Synonyms: lysosome organisation
Parent terms: is a lytic vacuole organization
Aspect: biological process
Evidence codes: IEA electronic annotation

Genes annotated directly (1):
- B9J08_003344: acts upstream of or within, IEA
